Transcriptional misregulation in cancer
Mus musculus, miEAA, KEGG mature

microRNAs (272):
mmu-miR-5119 mmu-miR-1930-5p mmu-miR-149-5p mmu-miR-295-3p mmu-miR-340-5p mmu-miR-7013-3p mmu-miR-3100-3p mmu-miR-7217-5p mmu-miR-335-3p mmu-miR-758-3p mmu-miR-297a-5p mmu-miR-5110 mmu-miR-122-5p mmu-miR-181a-5p mmu-miR-543-3p mmu-miR-1897-5p mmu-miR-302d-3p mmu-miR-467b-5p mmu-miR-7026-5p mmu-miR-146b-5p mmu-miR-590-3p mmu-miR-3473c mmu-miR-344e-3p mmu-miR-709 mmu-miR-320-3p
mmu-miR-455-3p mmu-miR-10b-5p mmu-miR-27a-3p mmu-miR-3572-3p mmu-miR-694 mmu-miR-1264-3p mmu-miR-3471 mmu-miR-376b-3p mmu-miR-677-5p mmu-miR-466p-3p mmu-miR-34a-5p mmu-miR-15a-5p mmu-miR-466c-3p mmu-miR-449a-5p mmu-miR-291a-3p mmu-miR-5113 mmu-miR-539-5p mmu-miR-665-3p mmu-miR-148b-3p mmu-miR-1839-5p mmu-miR-329-3p mmu-miR-22-3p mmu-miR-7233-3p mmu-miR-146a-5p mmu-miR-466o-3p
mmu-miR-344f-3p mmu-miR-568 mmu-miR-322-5p mmu-miR-466a-5p mmu-miR-466k mmu-miR-3082-3p mmu-miR-9-5p mmu-miR-377-3p mmu-miR-466e-3p mmu-miR-742-3p mmu-miR-452-5p mmu-miR-466n-5p mmu-miR-669f-3p mmu-miR-1907 mmu-miR-30b-5p mmu-miR-93-5p mmu-miR-30c-5p mmu-miR-20b-5p mmu-miR-186-5p mmu-miR-466e-5p mmu-miR-34c-5p mmu-miR-101b-3p mmu-miR-452-3p mmu-miR-717 mmu-miR-204-5p
mmu-miR-672-3p mmu-miR-3971 mmu-miR-877-5p mmu-miR-125b-5p mmu-miR-384-5p mmu-miR-466m-3p mmu-miR-27a-5p mmu-miR-30a-5p mmu-miR-574-5p mmu-miR-467a-5p mmu-miR-466h-3p mmu-miR-362-5p mmu-miR-1960 mmu-miR-1187 mmu-miR-125b-2-3p mmu-miR-466p-5p mmu-miR-374b-5p mmu-let-7c-5p mmu-miR-346-3p mmu-miR-705 mmu-miR-145a-5p mmu-miR-3102-5p mmu-miR-511-3p mmu-miR-324-3p mmu-miR-297b-3p
mmu-miR-743b-5p mmu-miR-466d-3p mmu-miR-34b-3p mmu-miR-294-3p mmu-miR-669d-5p mmu-let-7b-5p mmu-miR-675-3p mmu-miR-338-3p mmu-miR-3084-3p mmu-miR-183-5p mmu-miR-101a-3p mmu-miR-142a-3p mmu-miR-466f-3p mmu-miR-466i-5p mmu-miR-467h mmu-miR-466f-5p mmu-miR-207 mmu-miR-6927-3p mmu-miR-223-3p mmu-miR-466i-3p mmu-miR-298-5p mmu-miR-410-3p mmu-miR-1198-5p mmu-miR-138-5p mmu-let-7a-5p
mmu-miR-1192 mmu-miR-362-3p mmu-miR-297b-5p mmu-miR-671-3p mmu-miR-1b-5p mmu-miR-331-5p mmu-miR-466m-5p mmu-miR-16-5p mmu-miR-690 mmu-miR-126a-5p mmu-miR-1943-5p mmu-miR-19b-3p mmu-miR-501-3p mmu-miR-669m-3p mmu-miR-466h-5p mmu-miR-18a-5p mmu-miR-497a-5p mmu-miR-3065-5p mmu-miR-216b-5p mmu-miR-467g mmu-miR-544-5p mmu-miR-26a-5p mmu-miR-3093-5p mmu-miR-205-5p mmu-miR-680
mmu-miR-369-3p mmu-miR-429-3p mmu-miR-3097-3p mmu-miR-133a-3p mmu-miR-192-5p mmu-miR-592-5p mmu-miR-1928 mmu-miR-106a-5p mmu-miR-1894-5p mmu-miR-509-5p mmu-miR-1968-5p mmu-miR-669n mmu-miR-212-3p mmu-miR-5101 mmu-miR-33-5p mmu-miR-6945-3p mmu-miR-29b-3p mmu-miR-467e-5p mmu-miR-129-5p mmu-miR-292a-5p mmu-miR-200c-3p mmu-miR-425-5p mmu-miR-542-3p mmu-miR-17-5p mmu-miR-200a-3p
mmu-miR-503-5p mmu-miR-466a-3p mmu-miR-2861 mmu-miR-144-3p mmu-miR-486a-5p mmu-miR-206-3p mmu-miR-291b-3p mmu-miR-201-5p mmu-miR-199a-3p mmu-miR-759 mmu-miR-155-5p mmu-miR-3067-5p mmu-miR-126a-3p mmu-miR-451a mmu-miR-3102-3p mmu-miR-467f mmu-miR-30e-5p mmu-miR-495-3p mmu-miR-124-3p mmu-miR-24-3p mmu-miR-1a-3p mmu-miR-466n-3p mmu-miR-669c-3p mmu-miR-541-5p mmu-miR-339-5p
mmu-miR-195a-5p mmu-miR-152-3p mmu-miR-20a-5p mmu-miR-181d-5p mmu-miR-344d-3p mmu-miR-7648-5p mmu-miR-712-5p mmu-miR-34b-5p mmu-miR-6951-5p mmu-miR-15b-5p mmu-miR-669e-5p mmu-miR-301b-3p mmu-miR-692 mmu-miR-7035-3p mmu-miR-669m-5p mmu-miR-200b-3p mmu-miR-466q mmu-miR-883a-5p mmu-miR-30d-5p mmu-miR-98-5p mmu-miR-134-5p mmu-miR-7b-5p mmu-miR-188-5p mmu-miR-3061-3p mmu-miR-1927
mmu-miR-704 mmu-miR-466l-5p mmu-miR-181b-5p mmu-miR-127-3p mmu-miR-540-3p mmu-miR-136-5p mmu-miR-3082-5p mmu-miR-132-3p mmu-miR-1199-5p mmu-miR-653-5p mmu-miR-7a-5p mmu-miR-141-3p mmu-miR-466b-3p mmu-miR-7042-3p mmu-miR-466d-5p mmu-miR-29a-3p mmu-miR-290a-5p mmu-miR-343 mmu-let-7i-5p mmu-miR-148a-3p mmu-miR-21a-5p mmu-miR-211-5p mmu-miR-1929-5p mmu-miR-3090-5p mmu-miR-296-3p
mmu-miR-466l-3p mmu-miR-494-3p mmu-miR-500-3p mmu-miR-297c-5p mmu-miR-196a-5p mmu-miR-222-3p mmu-miR-706 mmu-miR-155-3p mmu-miR-139-5p mmu-miR-466j mmu-miR-128-3p mmu-miR-342-3p mmu-miR-181c-3p mmu-miR-327 mmu-miR-221-3p mmu-miR-27b-3p mmu-miR-682 mmu-miR-106b-5p mmu-miR-196b-5p mmu-miR-23a-3p mmu-miR-450b-5p mmu-miR-410-5p
